Organism: Danio rerio
Source: Gene Ontology annotations
Aspect: biological process
Evidence codes: IBA biological aspect of ancestor; IEA electronic annotation; ISS sequence or structural similarity

Genes annotated directly (6):
- efr3bb (EFR3 homolog Bb (S. cerevisiae)): involved in, ISS
- pi4k2a (phosphatidylinositol 4-kinase type 2 alpha): involved in, ISS; IBA
- hycc1 (hyccin PI4KA lipid kinase complex subunit 1): involved in, ISS; IBA
- pi4k2b (phosphatidylinositol 4-kinase type 2 beta): involved in, ISS; IBA
- pi4kaa (phosphatidylinositol 4-kinase, catalytic, alpha a): involved in, IEA; IBA
- pi4kb (phosphatidylinositol 4-kinase, catalytic, beta): involved in, IEA; IBA

Genes annotated directly: involved in, IEA (10):
- pi4kab (phosphatidylinositol 4-kinase, catalytic, alpha b)
- pik3c2a (phosphatidylinositol-4-phosphate 3-kinase, catalytic subunit type 2 alpha)
- pik3c2b (phosphatidylinositol-4-phosphate 3-kinase, catalytic subunit type 2 beta)
- pik3c2g (phosphatidylinositol-4-phosphate 3-kinase catalytic subunit type 2 gamma)
- pik3c3 (phosphatidylinositol 3-kinase, catalytic subunit type 3)
- pik3ca (phosphatidylinositol-4,5-bisphosphate 3-kinase, catalytic subunit alpha)
- pik3cb (phosphatidylinositol-4,5-bisphosphate 3-kinase, catalytic subunit beta)
- pik3cg (phosphatidylinositol-4,5-bisphosphate 3-kinase, catalytic subunit gamma)
- si:rp71-17i16.5 (si:rp71-17i16.5)
- zgc:158659 (zgc:158659)

Genes annotated directly: involved in, IBA (10):
- ip6k1 (inositol hexakisphosphate kinase 1)
- itpka (inositol-trisphosphate 3-kinase A)
- itpkb (inositol-trisphosphate 3-kinase B)
- itpkcb (inositol-trisphosphate 3-kinase Cb)
- pip5k1ab (phosphatidylinositol-4-phosphate 5-kinase, type I, alpha, b)
- pip5k1ba (phosphatidylinositol-4-phosphate 5-kinase, type I, beta a)
- pip5k1bb (phosphatidylinositol-4-phosphate 5-kinase, type I, beta b)
- pip5k1ca (phosphatidylinositol-4-phosphate 5-kinase, type I, gamma a)
- pip5kl1 (phosphatidylinositol-4-phosphate 5-kinase-like 1)
- ttc7b (tetratricopeptide repeat domain 7B)

Further genes annotated to more specific terms (5):
uvrag, inpp4b, inpp4aa, fig4a, inpp4ab

GO term: phosphatidylinositol phosphate biosynthetic process
The chemical reactions and pathways resulting in the formation of phosphatidylinositol phosphate.
Identifier: GO:0046854
Synonyms: phosphatidylinositol phosphate biosynthesis; PIP biosynthesis; PtdInsP biosynthesis
Parent terms: is a glycerophospholipid biosynthetic process
Child terms with annotated genes: phosphatidylinositol-3-phosphate biosynthetic process (14)
